Walterinnesia aegyptia: curated Gene Ontology annotations
Source: UniProt-GOA
Evidence codes: EXP inferred from experiment; IDA direct assay; ISS sequence or structural similarity

extracellular region (cellular component, GO:0005576)
- C1IC47 (Three-finger toxin W-III): located in, EXP PMID:960110
- C1IC49 (Three-finger toxin W-V): located in, EXP PMID:18405934
- C1IC48 (Three-finger toxin W-IV): located in, EXP PMID:960110
- C0HKZ8 (Actiflagelin): located in, IDA PMID:29410678
- P0DQD1 (Non-toxic phospholipase A2): located in, EXP PMID:29885399
- C1IC52 (Kunitz-type serine protease inhibitor spermatin): located in, EXP PMID:18405934

mitochondrial inner membrane (cellular component, GO:0005743)
- MT-CYB (Cytochrome b): located in, ISS
